Organism: Homo sapiens
Source: Harmonizome dataset PFOCR Pathway Figure Associations 2024
Set type: pathway
Association: protein-pathway associations extracted from figures in published literature
Measurement: association by literature curation

Genes (8):
- APP (amyloid beta precursor protein)
- NEUROD1 (neuronal differentiation 1)
- FOXO1 (forkhead box O1)
- MTOR (mechanistic target of rapamycin kinase)
- PDK1 (pyruvate dehydrogenase kinase 1)
- ID2 (inhibitor of DNA binding 2)
- AKT1 (AKT serine/threonine kinase 1)
- G6PD (glucose-6-phosphate dehydrogenase)

Gene set: PMC10937367__F3
Effect of uridine on disease through O-GlcNAcylation (Pathway Figure Optical Character Recognition, )
Study: PMC10937367
Link: https://pfocr.wikipathways.org/figures/PMC10937367__F3.html
